Organism: Candida parapsilosis CDC317
Source: Gene Ontology annotations
Aspect: molecular function
Evidence codes: IEA electronic annotation

Genes annotated directly: enables, IEA (4):
- CPAR2_206320 (putative acid anhydride hydrolase)
- CPAR2_600020 (uncharacterized protein)
- CRP1 (Crp1p)
- ENA2 (Na(+)-exporting P-type ATPase)

Further genes annotated to more specific terms (10):
VMA7, CPAR2_212610, CPAR2_202660, VMA4, VMA5, VMA13, VMA11, VMA10, STV1, CUP5

GO term: ATPase-coupled monoatomic cation transmembrane transporter activity
Enables the transfer of a solute or solutes from one side of a membrane to the other according to the reaction: ATP + H2O + cation(out) = ADP + phosphate + cation(in).
Identifier: GO:0019829
Synonyms: ATP-dependent cation transmembrane transporter activity; cation-transporting ATPase activity
Parent terms: is a monoatomic cation transmembrane transporter activity; is a active monoatomic ion transmembrane transporter activity; is a ATPase-coupled transmembrane transporter activity
Child terms with annotated genes: proton-transporting ATPase activity, rotational mechanism (10)
